# regulation of termination of RNA polymerase II transcription

Organism: Saccharomyces cerevisiae S288C
Source: Gene Ontology annotations
Aspect: biological process
Evidence codes: IMP mutant phenotype

Any process that modulates the frequency, rate or extent of termination of RNA polymerase II transcription.

Genes annotated directly (1):
- MEC1 (protein kinase MEC1): involved in, IMP PMID:41062571

Further genes annotated to more specific terms (3):
- NPL3 (mRNA-binding protein NPL3)
- RAI1 (decapping nuclease)
- RAT1 (ssRNA exonuclease RAT1)

Identifier: GO:1904594
Synonyms: regulation of RNA 3'-end formation by RNA polymerase II; regulation of RNA polymerase II transcription termination; regulation of transcription termination from Pol II promoter; regulation of transcription termination from RNA polymerase II promoter
Parent terms: is a regulation of termination of DNA-templated transcription
Regulates: regulates termination of RNA polymerase II transcription
Child terms with annotated genes: negative regulation of termination of RNA polymerase II transcription (1); positive regulation of termination of RNA polymerase II transcription (2); regulation of termination of RNA polymerase II transcription, poly(A)-coupled (1)
